# N-acetylglucosamine deacetylase activity

Organism: Canis lupus familiaris
Source: Gene Ontology annotations
Aspect: molecular function
Evidence codes: IEA electronic annotation

Catalysis of the reaction: N-acetyl-D-glucosamine + H2O = D-glucosamine + acetate.

Genes annotated directly (2):
- NDST2 (N-deacetylase and N-sulfotransferase 2): enables, IEA
- NDST4 (N-deacetylase and N-sulfotransferase 4): enables, IEA

Identifier: GO:0050119
Parent terms: is a hydrolase activity, acting on carbon-nitrogen (but not peptide) bonds, in linear amides; is a deacetylase activity
